# Mouse 288 CA1

Organism: Mus musculus
Source: Enrichr library Allen Brain Atlas 10x scRNA 2021
Set type: marker genes of a cell type
Resource: https://portal.brain-map.org/

Up-regulated or higher (164):
4933406I18Rik Grp Abca8b Adam11 Adk Ak4 Ankrd10 Ar Arhgef28 Arxes2 Atp5mk Bc1 Bcl7a Bicra Brd2 C2cd2 Cand1 Carf Catspere2 Cbx3 Ccdc112 Ccdc148 Ccdc93 Ccnl1 Cep20
Chpf2 Chrd Clip4 Cnbd2 Cnot3 Cotl1 Cpne2 Cpne6 Crtac1 Crtc1 Cyfip1 D030068K23Rik Dcaf12l1 Dcakd Ddhd2 Doc2b Dstn Eefsec Elovl4 Eno1 Epb41l4b Fam13c Fam171a1 Fbxo36 Fhl1
Focad Foxo1 Fsaf1 Fstl1 Garem1 Gm12709 Gm14582 Gm15478 GM26518 GM26904 Gm4128 Gm44511 Gm45435 GM47283 Gm48166 Gm48678 Gmds Gon4l Gpc3 Gprin1 Hes1 Hrh3 Icam5 Idh1 Ifi27
Immp2l Ino80d Ints3 Irf2bpl Itga8 Jkamp Kantr Kcnk9 Lrig2 Lrrn2 Mblac2 Mettl15 Mettl23 Msrb2 mt-Atp8 Mtfp1 Naa15 Nagk Nat14 Ndn Drg1 Ndufa1 Ndufa3 Ndufb11 Ndufc2
Nexmif Nicn1 Nkain4 Osbpl11 Pals1 Pcbp1 Pcbp3 Pdss2 Pgam5 Pnck Ppp2r3a Prkdc Psmd11 Psmd9 Pxdn Ralgps2 Rasa1 Rbm22 Rbm5 Rhbdd2 Rictor Rpl31 Rpl36al Rps15a Rps21
Rps6ka5 Rraga Rspo3 Safb Sfswap Sfxn3 Sh3bp5 Shtn1 Smarca4 Ssb Ssr3 Ssrp1 Stk3 Supt6 Syt5 Tacr3 Them4 Thoc2 Tia1 Timm22 Tmem243 Tmem59l Traf3ip2os1 Tsc1 Ubap2l
Unc5a Usp11 Usp20 Vcp Vegfd Vps8 Wdr6 Xist Zer1 Zfp207 Zfp260 Zfp445 Zfp941 Zmym1

Down-regulated or lower (9):
Asap1, Ddx3y, Gabra1, Hdac9, Magi1, Mef2c, Ncald, Slc6a1, Tspan5
